Organism: Rattus norvegicus
Source: Gene Ontology annotations
Aspect: cellular component
Evidence codes: IDA direct assay; IEA electronic annotation; ISO sequence orthology

Genes annotated directly (3):
- Itgav: part of, IEA; ISO
- Plp1 (proteolipid protein 1): part of, IDA PMID:16510724
- Itgb3: part of, IEA; ISO

GO term: integrin alphav-beta3 complex
An integrin complex that comprises one alphav subunit and one beta3 subunit.
Identifier: GO:0034683
Synonyms: alphav-beta3 integrin complex
Parent terms: is a integrin complex
